Organism: Homo sapiens
Source: TransmiR v3, ChIP-seq

Level 1: binding at a predicted promoter (1):
hsa-mir-12136

Level 2: binding at a promoter supported by high-throughput data (1):
hsa-mir-6866

Transcription factor: OVOL3 (ovo like zinc finger 3)
